# PMC7471609 F3

Organism: Homo sapiens
Source: Enrichr library PFOCR Pathways 2023
Set type: genes read from a pathway figure of a published paper
Resource: https://pfocr.wikipathways.org/

Genes (9):
- PPIE (peptidylprolyl isomerase E)
- PC (pyruvate carboxylase)
- ME2 (malic enzyme 2)
- ACE (angiotensin I converting enzyme)
- PPIH (peptidylprolyl isomerase H)
- CAPS (calcyphosine)
- FDXR (ferredoxin reductase)
- POR (cytochrome p450 oxidoreductase)
- PCX

Study: PMC7471609
